PABPC1 (Homo sapiens): relations recorded in curated interaction databases (part 1 of 2)

PABPC1 interacts with AAR2 (BioGRID) [PMID 28515276]; ACAT2 (BioGRID) [PMID 26344197]; ACE2 (BioGRID) [PMID 36057605]; ACO2 (BioGRID) [PMID 27684187]; ACTA1 (IntAct) [PMID 26184334]; ACTB (BioGRID) [PMID 35831314]; ACTC1 (BioGRID) [PMID 30890647]; ACTN4 (BioGRID) [PMID 35831314]; ADNP (IntAct) [PMID 26496610]; ADRM1 (BioGRID) [PMID 35831314]; AGO1 (IntAct/BioGRID) [PMID 17932509, 19716330, 29395067]; AGO2 (IntAct/BioGRID) [PMID 17932509, 19716330, 28877994, 29395067, 35831314]; AGO3 (BioGRID) [PMID 29395067]; AGO4 (IntAct) [PMID 19167051]; AGR2 (BioGRID) [PMID 30575818]; AGRN (BioGRID) [PMID 29872149]; AHCY (IntAct) [PMID 28877994]; AHNAK (BioGRID) [PMID 35831314]; AIMP1 (BioGRID) [PMID 35831314]; AIRE (BioGRID) [PMID 20085707]; AKAP1 (IntAct/BioGRID) [PMID 24981860, 29395067, 34079125]; ALG13 (BioGRID) [PMID 29395067]; ALYREF (BioGRID) [PMID 26344197]; ANAPC5 (BioGRID/HPRD) [PMID 15082755]; ANLN (BioGRID) [PMID 31586073].
PABPC1 interacts with APBB1 (BioGRID) [PMID 16055720]; APEX1 (BioGRID) [PMID 22863883, 28986522]; API5 (BioGRID) [PMID 27684187]; APOBEC3D (BioGRID) [PMID 33961781]; APP (IntAct) [PMID 32814053]; AR (BioGRID) [PMID 32814769]; ARAF (BioGRID) [PMID 29777862]; ARHGAP24 (BioGRID) [PMID 36168627]; ARIH2 (BioGRID) [PMID 31253590]; ARMC5 (BioGRID) [PMID 35687106]; ARRB2 (IntAct/BioGRID) [PMID 17620599]; ASCC2 (IntAct) [PMID 26496610]; ASCC3 (BioGRID) [PMID 28757607]; ATF1 (BioGRID) [PMID 29884807]; ATG13 (BioGRID) [PMID 35271311]; ATG16L1 (BioGRID) [PMID 30196744]; ATG4B (BioGRID) [PMID 35271311]; ATP1A1 (BioGRID) [PMID 35681168]; ATP5F1A (BioGRID) [PMID 22939629]; ATP6V1B2 (BioGRID) [PMID 22939629]; ATXN2 (IntAct/BioGRID/HPRD) [PMID 15663938, 17392519, 20181956, 24981860, 26184334, 26344197 and 3 more]; ATXN2L (IntAct/BioGRID) [PMID 23209657, 26184334, 26344197, 35271311]; AURKB (BioGRID) [PMID 31586073]; AXL (IntAct/BioGRID) [PMID 31980649]; B2M (IntAct) [PMID 37100772].
PABPC1 interacts with BAG1 (BioGRID) [PMID 34428256]; BAG3 (BioGRID) [PMID 23824909]; BAG5 (BioGRID) [PMID 32850835]; BAP1 (BioGRID) [PMID 35446349]; BCAR1 (IntAct) [PMID 28007913]; BCAR3 (IntAct/BioGRID) [PMID 17353931]; BCL2L2-PABPN1 (BioGRID) [PMID 29395067]; BIRC3 (BioGRID) [PMID 30948266]; BMI1 (IntAct) [PMID 34316702]; BMP4 (BioGRID) [PMID 27684187]; BRCA1 (BioGRID) [PMID 16782705, 23805307, 26831064]; BRD4 (BioGRID) [PMID 31239290]; BRD7 (BioGRID) [PMID 30940648]; BRIX1 (BioGRID) [PMID 26344197]; BTF3 (BioGRID) [PMID 33644029]; BTRC (BioGRID) [PMID 36199071]; BZW1 (IntAct) [PMID 26496610]; C1QBP (IntAct) [PMID 26184334]; CALR (BioGRID) [PMID 35831314]; CAND1 (IntAct/BioGRID) [PMID 21145461]; CAP1 (BioGRID) [PMID 35831314]; CAPRIN1 (BioGRID) [PMID 29395067, 35271311]; CAPZB (BioGRID) [PMID 35271311]; CARM1 (BioGRID/HPRD) [PMID 11850402, 35831314]; CASC3 (BioGRID) [PMID 29395067].
PABPC1 interacts with CAST (BioGRID) [PMID 35831314]; CBX6 (IntAct/BioGRID) [PMID 21282530, 24981860]; CCDC8 (BioGRID) [PMID 24711643]; CCDC86 (IntAct) [PMID 26496610]; CCNF (BioGRID) [PMID 36114006]; CCT5 (BioGRID) [PMID 35831314]; CCT6A (BioGRID) [PMID 35831314]; CCT8 (BioGRID) [PMID 35831314]; CD81 (BioGRID) [PMID 23463506]; CDCA5 (BioGRID) [PMID 31010829]; CDK2 (IntAct) [PMID 17353931]; CDK5RAP2 (BioGRID) [PMID 29162697]; CDK9 (BioGRID) [PMID 26209609]; CELF1 (BioGRID) [PMID 29395067]; CEP250 (BioGRID) [PMID 23443559]; CFTR (IntAct/BioGRID) [PMID 26618866, 36012204]; CHAF1A (BioGRID) [PMID 17785442]; CHD3 (BioGRID) [PMID 28977666]; CHD4 (BioGRID) [PMID 28977666]; CHMP4B (BioGRID) [PMID 31586073]; CHMP4C (BioGRID) [PMID 31586073]; CHST12 (IntAct) [PMID 26496610]; CIT (BioGRID) [PMID 31586073]; CLK2 (IntAct/BioGRID) [PMID 23602568]; CLK3 (IntAct/BioGRID) [PMID 23602568].
PABPC1 interacts with CMTR1 (BioGRID) [PMID 30320910]; CNDP2 (BioGRID) [PMID 35831314]; CNOT1 (BioGRID) [PMID 29395067]; CNOT3 (BioGRID) [PMID 29395067]; CNOT6 (BioGRID) [PMID 17785442]; CNOT7 (BioGRID/HPRD) [PMID 18056425, 29395067]; CNOT9 (BioGRID) [PMID 29395067]; COPS5 (IntAct/BioGRID) [PMID 21145461]; COPS6 (IntAct/BioGRID) [PMID 21145461]; COX15 (IntAct/BioGRID) [PMID 29128334]; CPEB1 (IntAct/BioGRID) [PMID 35140242]; CPEB4 (BioGRID) [PMID 29395067]; CPSF6 (BioGRID) [PMID 35831314]; CPSF7 (HPRD) [PMID 16055720]; CRB1 (IntAct) [PMID 26184334]; CRY1 (BioGRID) [PMID 25756610]; CSDE1 (BioGRID/HPRD) [PMID 11051545, 35831314]; CSF2 (BioGRID) [PMID 12565831]; CSNK2A1 (BioGRID) [PMID 35271311]; CSPG4 (IntAct) [PMID 26496610]; CSTF2 (BioGRID) [PMID 26344197]; CSTF3 (BioGRID) [PMID 26344197]; CTBP1 (IntAct) [PMID 31041561]; CTCF (BioGRID) [PMID 35271311]; CTNNB1 (BioGRID) [PMID 27684187].
PABPC1 interacts with CTNND1 (IntAct) [PMID 28877994]; CTSD (BioGRID) [PMID 35831314]; CTTN (IntAct) [PMID 28877994]; CUL1 (IntAct/BioGRID) [PMID 21145461]; CUL2 (IntAct/BioGRID) [PMID 21145461, 35831314]; CUL3 (IntAct/BioGRID) [PMID 21145461, 35563538, 35831314]; CUL4A (IntAct/BioGRID) [PMID 21145461]; CUL4B (IntAct/BioGRID) [PMID 21145461]; CUL5 (IntAct/BioGRID) [PMID 21145461]; CUL7 (BioGRID) [PMID 24711643]; CYLD (BioGRID) [PMID 27591049]; DAZAP1 (HPRD) [PMID 16055720]; DAZL (BioGRID) [PMID 29395067]; DCAF4L2 (BioGRID) [PMID 27158335]; DCP1A (BioGRID) [PMID 24981860]; DCP1B (IntAct/BioGRID) [PMID 24981860, 26184334]; DCUN1D1 (IntAct/BioGRID) [PMID 21145461]; DDB1 (BioGRID) [PMID 35831314]; DDRGK1 (BioGRID) [PMID 32160526, 32807901]; DDX19A (BioGRID) [PMID 26344197]; DDX21 (BioGRID) [PMID 35271311]; DDX39A (BioGRID) [PMID 26344197]; DDX39B (BioGRID) [PMID 26344197, 35973989]; DDX3X (IntAct) [PMID 18596238, 21883093, 22872150]; DDX5 (IntAct/BioGRID) [PMID 26184334, 35831314].
PABPC1 interacts with DDX6 (IntAct/BioGRID) [PMID 24981860, 26184334, 29395067, 35271311]; DHX15 (BioGRID) [PMID 22863883, 22939629, 26344197, 35831314]; DHX9 (IntAct/BioGRID) [PMID 26184334, 35831314]; DICER1 (IntAct) [PMID 21858095]; DLD (IntAct/BioGRID) [PMID 29128334]; DLST (IntAct/BioGRID) [PMID 29128334]; DNAJC2 (BioGRID) [PMID 35271311]; DNM1L (IntAct/BioGRID) [PMID 29128334]; DOT1L (BioGRID) [PMID 35850772]; DRG1 (BioGRID) [PMID 35271311]; DSP (BioGRID) [PMID 35831314]; DUSP1 (IntAct/BioGRID) [PMID 31980649]; DUX4 (IntAct/BioGRID) [PMID 26816005]; DYNC1I2 (BioGRID) [PMID 35831314]; DYNLL1 (IntAct/BioGRID) [PMID 17353931]; ECT2 (BioGRID) [PMID 31586073]; EDC3 (IntAct/BioGRID) [PMID 24981860, 26184334]; EDC4 (IntAct/HPRD) [PMID 16364915, 26184334]; EEF1A1 (BioGRID) [PMID 22939629, 26344197]; EEF1A2 (BioGRID) [PMID 26344197]; EEF1G (BioGRID) [PMID 26344197]; EEF2 (BioGRID) [PMID 22939629, 35831314]; EEFSEC (IntAct) [PMID 26496610]; EFTUD2 (BioGRID) [PMID 28515276]; EIF2A (DIP) [PMID 17284590].
PABPC1 interacts with EIF2S3 (BioGRID) [PMID 35271311]; EIF3B (BioGRID) [PMID 35271311]; EIF3I (IntAct) [PMID 26496610]; EIF3L (BioGRID) [PMID 35831314]; EIF4A1 (IntAct/DIP/BioGRID) [PMID 9548260, 20133758, 29395067, 35271311]; EIF4A2 (IntAct/BioGRID) [PMID 17353931, 29395067]; EIF4A3 (IntAct) [PMID 23084401]; EIF4B (BioGRID/HPRD) [PMID 11274152, 26344197, 29228324]; EIF4E (IntAct/DIP/BioGRID/HPRD) [PMID 16364915, 17284590, 23665581, 26344197, 29395067]; EIF4ENIF1 (IntAct) [PMID 26184334]; EIF4G1 (IntAct/DIP/BioGRID/HPRD) [PMID 9857202, 10205060, 12086624, 16772376, 17284590, 19716330 and 5 more]; EIF4G3 (IntAct/BioGRID/HPRD) [PMID 9857202, 26344197, 29395067]; EIF5 (BioGRID) [PMID 35271311]; ELAVL1 (BioGRID) [PMID 19322201]; ELAVL2 (IntAct/BioGRID) [PMID 28514442, 33961781]; EMC9 (BioGRID) [PMID 35271311]; ENY2 (BioGRID) [PMID 35271311]; EP300 (BioGRID) [PMID 33742100]; EPRS1 (BioGRID) [PMID 35831314]; ERBB2 (IntAct/BioGRID) [PMID 31980649]; ERCC3 (IntAct) [PMID 26496610]; ESR1 (IntAct/BioGRID) [PMID 21182205, 33731348]; ETF1 (IntAct/BioGRID) [PMID 18056425, 26496610]; EWSR1 (HPRD) [PMID 16055720]; EZH2 (BioGRID) [PMID 36517590].
PABPC1 interacts with FAF1 (BioGRID) [PMID 28443643]; FAM120A (BioGRID) [PMID 29395067]; FANCD2 (BioGRID) [PMID 31180492]; FASN (BioGRID) [PMID 35831314]; FBP1 (BioGRID) [PMID 32041737]; FBXO6 (BioGRID) [PMID 22268729]; FBXO7 (BioGRID) [PMID 27503909]; FBXW11 (BioGRID) [PMID 25515538]; FCER1G (IntAct) [PMID 31585087]; FDPS (BioGRID) [PMID 26344197]; FGD5 (BioGRID) [PMID 33762435]; FLNA (BioGRID) [PMID 35831314]; FLNB (BioGRID) [PMID 35831314]; FLNC (BioGRID) [PMID 35831314]; FMR1 (IntAct) [PMID 32525608]; FN1 (BioGRID) [PMID 19738201]; FOXK1 (BioGRID) [PMID 35831314]; FOXO1 (BioGRID) [PMID 36964488]; FUBP3 (BioGRID) [PMID 29395067]; FUS (IntAct/BioGRID) [PMID 27460707, 29884807]; FXR2 (IntAct) [PMID 26184334]; FZR1 (BioGRID) [PMID 33306668]; G3BP1 (IntAct/BioGRID) [PMID 23230274, 23279204, 26184334, 26344197, 29395067, 34901782 and 1 more]; G3BP2 (IntAct/BioGRID) [PMID 23279204, 26184334, 26344197, 29395067, 35271311]; GAB1 (IntAct/BioGRID) [PMID 31980649].
PABPC1 interacts with GABARAP (IntAct) [PMID 20562859]; GABARAPL1 (IntAct) [PMID 20562859]; GABARAPL2 (IntAct) [PMID 20562859]; GAN (BioGRID) [PMID 26460568]; GAPDH (BioGRID) [PMID 35831314]; GARS1 (BioGRID) [PMID 35831314]; GIGYF2 (BioGRID) [PMID 20696395]; GLDC (BioGRID) [PMID 34244482]; GLE1 (BioGRID) [PMID 32460013]; GNPDA1 (BioGRID) [PMID 22863883]; GOLGA4 (BioGRID) [PMID 35831314]; GOLM1 (IntAct) [PMID 26496610]; GRB2 (IntAct) [PMID 12577067, 31585087]; GRP (IntAct) [PMID 23770097]; GSK3A (BioGRID) [PMID 27684187]; GSK3B (BioGRID) [PMID 30711629]; GSPT1 (IntAct/BioGRID/HPRD) [PMID 10358005, 14685257, 18256688, 20418951, 26344197, 35271311]; GSPT2 (IntAct/BioGRID/HPRD) [PMID 10358005, 14685257, 18447585, 23340509, 28514442, 33961781 and 1 more]; GSTM3 (BioGRID) [PMID 35831314]; GTPBP1 (IntAct) [PMID 26496610]; H1-10 (BioGRID) [PMID 24981860]; H2AC11 (BioGRID) [PMID 24981860]; H2AC13 (BioGRID) [PMID 24981860]; H2AC15 (BioGRID) [PMID 24981860]; H2AC16 (BioGRID) [PMID 24981860].
PABPC1 interacts with H2AC17 (BioGRID) [PMID 24981860]; H2AX (IntAct/BioGRID) [PMID 16522924, 20000738, 35831314]; H3C1 (BioGRID) [PMID 26527279]; H3C10 (BioGRID) [PMID 26527279]; H3C11 (BioGRID) [PMID 26527279]; H3C12 (BioGRID) [PMID 26527279]; H3C2 (BioGRID) [PMID 26527279]; H3C3 (BioGRID) [PMID 26527279]; H3C4 (BioGRID) [PMID 26527279]; H3C6 (BioGRID) [PMID 26527279]; H3C7 (BioGRID) [PMID 26527279]; H3C8 (BioGRID) [PMID 26527279]; H4C1 (BioGRID) [PMID 35831314]; H4C11 (BioGRID) [PMID 35831314]; H4C12 (BioGRID) [PMID 35831314]; H4C13 (BioGRID) [PMID 35831314]; H4C14 (BioGRID) [PMID 35831314]; H4C15 (BioGRID) [PMID 35831314]; H4C16 (BioGRID) [PMID 35831314]; H4C2 (BioGRID) [PMID 35831314]; H4C3 (BioGRID) [PMID 35831314]; H4C4 (BioGRID) [PMID 35831314]; H4C5 (BioGRID) [PMID 35831314]; H4C6 (BioGRID) [PMID 35831314]; H4C8 (BioGRID) [PMID 35831314].
PABPC1 interacts with H4C9 (BioGRID) [PMID 35831314]; HAUS1 (BioGRID) [PMID 23443559]; HBB (BioGRID) [PMID 18447585, 21145460]; HDAC2 (BioGRID) [PMID 30737378]; HDAC5 (BioGRID) [PMID 21081666]; HDAC6 (BioGRID) [PMID 35676659]; HDLBP (BioGRID) [PMID 36244648]; HELZ (BioGRID) [PMID 29395067]; HERC2 (BioGRID) [PMID 29511261]; HEXIM1 (BioGRID) [PMID 29845934]; HLA-B (IntAct) [PMID 17353931]; HMGA1 (IntAct) [PMID 26496610]; HMGB2 (BioGRID) [PMID 35271311]; HNF4A (BIND) [PMID 14988562]; HNRNPA1 (BioGRID) [PMID 17643375, 22446626, 22939629, 25324306, 35831314]; HNRNPA2B1 (BioGRID) [PMID 29395067, 35831314]; HNRNPA3 (BioGRID) [PMID 29395067]; HNRNPAB (BioGRID) [PMID 29395067, 35831314]; HNRNPC (BioGRID) [PMID 24981860, 33961781]; HNRNPD (IntAct/BioGRID/HPRD) [PMID 10205060, 11051545, 16556936, 16902409, 22939629, 35831314]; HNRNPDL (BioGRID) [PMID 29395067]; HNRNPF (BioGRID) [PMID 35831314]; HNRNPH1 (IntAct/BioGRID) [PMID 26184334, 35831314]; HNRNPH2 (IntAct) [PMID 26184334]; HNRNPK (IntAct/BioGRID) [PMID 15303970, 22365833, 22939629].
PABPC1 interacts with HNRNPL (BioGRID) [PMID 29395067, 35831314]; HNRNPR (BioGRID) [PMID 22939629, 26344197, 35831314]; HNRNPU (BioGRID) [PMID 22939629, 35831314]; HSCB (IntAct) [PMID 26496610]; HSD17B10 (IntAct/BioGRID) [PMID 29128334]; HSF1 (BioGRID) [PMID 35831314]; HSP90AA1 (IntAct) [PMID 26184334]; HSPA1A (BioGRID/HPRD) [PMID 10205060, 32687490, 35831314]; HSPA1B (BioGRID/HPRD) [PMID 10205060, 32687490, 35831314]; HSPA5 (BioGRID) [PMID 35831314]; HSPA6 (BioGRID) [PMID 35831314]; HSPA7 (BioGRID) [PMID 32687490, 35831314]; HSPA8 (BioGRID/HPRD) [PMID 10205060, 26344197, 27684187, 32687490, 35831314]; HSPA9 (BioGRID) [PMID 35831314]; HSPB1 (BioGRID) [PMID 35831314]; HSPD1 (BioGRID) [PMID 35831314]; HTT (IntAct/BioGRID) [PMID 25959826]; IARS1 (BioGRID) [PMID 35831314]; ICAM1 (BioGRID) [PMID 23463506]; IFI16 (IntAct/BioGRID) [PMID 25665578, 31665637]; IFIT1 (IntAct/BioGRID) [PMID 21642987]; IFIT2 (IntAct/BioGRID) [PMID 21642987]; IFIT3 (IntAct/BioGRID) [PMID 21642987]; IGBP1 (BioGRID) [PMID 20544796]; IGF2BP1 (IntAct/BioGRID) [PMID 19029303, 29395067, 35271311].
PABPC1 interacts with IGF2BP2 (BioGRID) [PMID 29395067]; IGF2BP3 (BioGRID) [PMID 35031058]; IGSF8 (BioGRID) [PMID 23463506]; IKBKE (IntAct/BioGRID) [PMID 17353931]; IL7R (BioGRID) [PMID 23151878]; ILF2 (BioGRID) [PMID 35831314]; ILF3 (BioGRID) [PMID 22751105, 22939629, 35831314]; IPO5 (BioGRID) [PMID 35831314]; IQGAP1 (BioGRID) [PMID 27684187, 35831314]; IRS1 (IntAct) [PMID 23770097]; ISG15 (BioGRID) [PMID 33024031]; ITCH (BioGRID/HPRD) [PMID 16055720]; ITFG1 (BioGRID) [PMID 25437307]; ITGA4 (BioGRID) [PMID 22623428]; JMJD6 (IntAct) [PMID 24498420]; JUN (IntAct) [PMID 25609649]; KARS1 (BioGRID) [PMID 35831314]; KBTBD4 (BioGRID) [PMID 33417871]; KIF14 (BioGRID) [PMID 31586073]; KIF20A (BioGRID) [PMID 31586073]; KIF23 (BioGRID) [PMID 31586073]; KIF5B (BioGRID) [PMID 35831314]; KIN (BioGRID) [PMID 26344197]; KLC1 (BioGRID) [PMID 35831314]; KLF4 (IntAct/BioGRID) [PMID 35140242].
PABPC1 interacts with KMT2C (IntAct/BioGRID) [PMID 30021884]; KMT5A (IntAct/BioGRID) [PMID 24981860]; KPNA4 (IntAct) [PMID 37100772]; KRAS (BioGRID) [PMID 27684187]; KRT18 (BioGRID) [PMID 35831314]; L1TD1 (IntAct) [PMID 25702638]; LARP1 (BioGRID) [PMID 25940091, 29395067, 35831314]; LARP1B (BioGRID) [PMID 29395067]; LARP4 (BioGRID) [PMID 29395067]; LARP4B (IntAct/BioGRID) [PMID 26496610, 29395067, 33961781, 35044719]; LARP7 (BioGRID) [PMID 29845934]; LARS1 (BioGRID) [PMID 35831314]; LCTL (IntAct) [PMID 26184334]; LGALS9 (BioGRID) [PMID 31995728]; LHX1 (IntAct/BioGRID) [PMID 30021884]; LIN28A (IntAct/BioGRID) [PMID 24981860, 33961781, 34816099]; LINC01554 (BioGRID) [PMID 30809309]; LOXL2 (BioGRID) [PMID 31409639]; LRPPRC (BioGRID) [PMID 35831314]; LRRC59 (BioGRID) [PMID 32788342]; LRRK2 (IntAct) [PMID 31046837]; LSM12 (IntAct/BioGRID) [PMID 26184334, 29395067]; LSM14A (IntAct) [PMID 26184334]; LSM14B (IntAct) [PMID 26184334]; LSM2 (IntAct) [PMID 26184334].
PABPC1 interacts with LUC7L2 (BioGRID) [PMID 26344197]; MAEL (BioGRID) [PMID 24189637]; MAP1B (IntAct) [PMID 26184334]; MAP1LC3A (IntAct) [PMID 20562859]; MAP3K14 (IntAct) [PMID 14743216]; MAP4 (BioGRID) [PMID 35831314]; MAPK13 (IntAct) [PMID 19135240]; MAPKAPK2 (BioGRID) [PMID 12565831]; MAPRE1 (BioGRID) [PMID 34079125, 35271311]; MAPT (IntAct/BioGRID) [PMID 26269332, 35063084]; MARS1 (BioGRID) [PMID 35831314]; MAT2A (BioGRID) [PMID 35831314]; MATR3 (BioGRID) [PMID 29511296, 29884807]; MCM2 (BioGRID) [PMID 25963833]; MCRIP1 (IntAct/BioGRID) [PMID 26184334, 29395067]; MCRIP2 (IntAct/BioGRID) [PMID 26184334, 29395067]; MEN1 (BioGRID) [PMID 35850772]; MEPCE (BioGRID) [PMID 29845934]; METAP1D (IntAct) [PMID 26496610]; METAP2 (BioGRID) [PMID 35271311]; MEX3A (BioGRID) [PMID 18779327, 29395067]; MEX3B (BioGRID) [PMID 18779327, 29395067]; MEX3C (IntAct/BioGRID) [PMID 18779327, 22863774, 28982131, 32460013]; MEX3D (HPRD) [PMID 16364915]; MIF (BioGRID) [PMID 26344197].
PABPC1 interacts with MKRN1 (BioGRID) [PMID 26265008, 31640799, 32460013]; MKRN2 (BioGRID) [PMID 29395067, 32460013]; MKRN3 (BioGRID) [PMID 32460013, 33744966, 34143182]; MNDA (IntAct/BioGRID) [PMID 25665578]; MOV10 (BioGRID) [PMID 29395067]; MRPL27 (IntAct) [PMID 26496610]; MSI2 (BioGRID) [PMID 26344197]; MSX2 (BioGRID) [PMID 35356984]; MTA2 (IntAct/BioGRID) [PMID 31980649]; MTREX (BioGRID) [PMID 26344197]; MYC (BioGRID) [PMID 29467282, 35013218]; MYCN (BioGRID) [PMID 35013218]; MYH4 (IntAct) [PMID 26184334]; NAA40 (BioGRID) [PMID 33916271]; NAPA (IntAct/BioGRID) [PMID 28877994, 35831314]; NAPG (IntAct) [PMID 28877994]; NBEAL2 (IntAct) [PMID 29187380]; NCAPH (BioGRID) [PMID 35271311]; NCBP1 (IntAct/DIP/BioGRID) [PMID 23665581, 29395067, 32960270, 35831314]; NCBP2 (IntAct/DIP) [PMID 23665581, 32960270]; NCBP3 (IntAct) [PMID 32960270]; NCL (BioGRID) [PMID 20221403, 35831314]; NDN (IntAct/BioGRID) [PMID 32529326]; NDRG1 (IntAct/BioGRID/HPRD) [PMID 17220478]; NEDD8 (IntAct/BioGRID) [PMID 21145461].
PABPC1 interacts with NFKB2 (IntAct) [PMID 14743216]; NFX1 (BioGRID) [PMID 17267499, 29395067, 31059266, 32460013]; NHERF1 (BioGRID) [PMID 35831314]; NPAT (IntAct) [PMID 26496610]; NPM1 (BioGRID) [PMID 35831314]; NR2C2 (BioGRID) [PMID 30463901]; NR4A1 (BioGRID) [PMID 33087562]; NSD1 (IntAct/BioGRID) [PMID 30021884]; NSRP1 (BioGRID) [PMID 35831314]; NTHL1 (IntAct) [PMID 26496610]; NTRK1 (BioGRID) [PMID 25921289]; NUDCD2 (BioGRID) [PMID 32665550]; NUFIP2 (IntAct/BioGRID) [PMID 26184334, 29395067]; NUPR1 (BioGRID) [PMID 32780723]; NXF1 (IntAct) [PMID 18596238]; OASL (IntAct) [PMID 30833792]; OBSL1 (BioGRID) [PMID 24711643]; OGT (BioGRID) [PMID 32994395]; ONECUT1 (BIND) [PMID 14988562]; ORC4 (BioGRID) [PMID 26344197]; OTUD1 (BioGRID) [PMID 36357400]; OTUD4 (BioGRID) [PMID 29395067]; P4HA1 (IntAct) [PMID 26496610]; P4HB (BioGRID) [PMID 22863883]; PABPC3 (IntAct) [PMID 26184334].
PABPC1 interacts with PABPC4 (IntAct/BioGRID) [PMID 24981860, 26184334, 26496610, 29395067, 35271311, 35831314]; PABPC5 (BioGRID) [PMID 33961781]; PABPN1 (IntAct/DIP/BioGRID) [PMID 23665581, 35831314]; PAIP1 (IntAct/BioGRID/HPRD) [PMID 9548260, 11051545, 11287654, 11997512, 14685257, 24396066 and 7 more]; PAIP2 (IntAct/BioGRID/HPRD) [PMID 11438674, 14685257, 16601676, 16804161, 17785442, 20096703 and 4 more]; PAIP2B (BioGRID/HPRD) [PMID 16804161, 29395067, 33961781]; PAK4 (IntAct) [PMID 29100370]; PAN2 (BioGRID/HPRD) [PMID 14583602, 17785442, 18056425, 23398456, 29395067, 31104843]; PAN3 (IntAct/BioGRID/HPRD) [PMID 17595167, 17785442, 18056425, 23340509, 29395067, 31104843]; PAPOLA (BioGRID) [PMID 26344197]; PAPOLB (BioGRID) [PMID 26344197]; PARK7 (IntAct/BioGRID) [PMID 29128334]; PARN (IntAct) [PMID 17595167]; PATL1 (IntAct) [PMID 26184334]; PCBP1 (IntAct/BioGRID/HPRD) [PMID 10373504, 26344197, 27684187]; PCBP2 (IntAct/BioGRID/HPRD) [PMID 10373504, 26344197]; PCDH7 (BioGRID) [PMID 36762613]; PCSK7 (HPRD) [PMID 11051545]; PDCD6 (BioGRID) [PMID 26344197]; PDHA1 (IntAct/BioGRID) [PMID 29128334]; PDZD8 (BioGRID) [PMID 35271311]; PFAS (BioGRID) [PMID 26344197]; PFDN5 (IntAct) [PMID 26496610]; PFKL (BioGRID) [PMID 35831314]; PHB1 (BioGRID) [PMID 27025967].
PABPC1 interacts with PHGDH (IntAct/BioGRID) [PMID 26344197, 28877994]; PIH1D1 (BioGRID) [PMID 28515276]; PIN1 (BioGRID) [PMID 16055720]; PINK1 (BioGRID) [PMID 31300519]; PINX1 (IntAct/BioGRID) [PMID 17353931]; PLEKHA4 (BioGRID) [PMID 31091453]; PLEKHA7 (IntAct) [PMID 28877994]; PLOD1 (BioGRID) [PMID 35831314]; PLRG1 (BioGRID) [PMID 26344197]; PLS3 (BioGRID) [PMID 35831314]; PLXNA3 (IntAct) [PMID 26496610]; PNO1 (IntAct) [PMID 26496610]; POLE (BioGRID) [PMID 26344197]; PPIE (BioGRID) [PMID 27684187]; PPP1CA (BioGRID) [PMID 29669786]; PPP1CC (BioGRID) [PMID 30344098]; PPP1R13L (IntAct) [PMID 26496610]; PPP2CA (BioGRID) [PMID 20544796]; PPP2R2B (IntAct) [PMID 19156129]; PPT1 (BioGRID) [PMID 26217791]; PRC1 (BioGRID) [PMID 31586073]; PRDX3 (BioGRID) [PMID 35831314]; PREP (BioGRID) [PMID 26344197]; PRKAB1 (IntAct) [PMID 17353931]; PRKAB2 (IntAct) [PMID 24625528].